Organism: Homo sapiens
Source: Enrichr library ENCODE Histone Modifications 2015
Set type: genes marked by a histone modification in a cell type, from ChIP-seq
Resource: http://genome.ucsc.edu/ENCODE/downloads.html

Genes (2071):
PBX4, LHX1, STK11IP, GFER, TMEM192, ACTA2, PRNP, RALGAPB, ZNF783, ZNF16, LRRC37A3, VPS37A, PLSCR1, RIPK4, LOC100288198, LENG9, KLHL18, LOC100506649, LOC100134713, GPAT4, FAM169A, PRTFDC1, IL12RB1, PICK1, ZMAT1,
USP10, ALDH16A1, PCDHA8, DNAAF11, NDUFB3, ST6GAL1, NCAPH2, MCTS2, CCT2, SPN, IDI1, ARRDC1, CORO7-PAM16, AP5S1, MED16, CTSG, TRAPPC8, TMEM170A, RUNX2, PSMA3-AS1, XYLB, BEX3, LOC100287177, YY1AP1, FBXW7,
H2BC15, ADORA2B, EED, VLDLR, RNF123, AGBL3, CEP126, LOC285074, MARCHF7, RALGAPA1, DGKH, CPEB2, MSRA, NRP1, LINC00466, SEMA6C, EOMES, PRXL2B, GPHN, LRP11, GPN2, RPL23AP53, KCNN3, SGK3, INPPL1,
FBXO16, NTRK3, RPRD1B, RHEB, GPN1, REL, ZNF444, TGOLN2, CASKIN2, OTX1, NEDD4, SEMA3G, CKAP5, LLGL1, FAM174A, LOC100506668, SRSF1, C19orf12, CCDC28A, FBXO9, EEF1DP3, LOC220729, LOC641298, MIR3936HG, SH3RF2,
UBOX5, MZT2A, BRWD3, SUGT1, DIPK2A, AKAP13, SMIM7, BAIAP2, SPACA5, TRNP1, ANKRD20A5P, KIAA0753, FBXW11, EPB41L4A-DT, MIR4687, UBR3, SNRPD3, GUSBP1, TIAL1, NMRAL1, ZNF84, TP53INP1, LOC641518, UAP1L1, ZNF286A,
SP110, FZD2, H2AC14, RUFY1, TBC1D1, RIPOR2, ADD1, LOC595101, CTDSP1, MXI1, NPL, SLC35A1, TMEM131, MIR1470, YME1L1, DIP2C, ZNF12, TBC1D9B, ADNP, LOC144481, FRG1BP, ZNF41, CROCC, ATG13, LOC100288069,
KCNIP2, CIMIP6, CAMSAP1, SLC5A3, ARID1A, ID3, PTCHD1, RPL11, SMIM13, XKR7, TMTC2, BCL2, ASIC4, PRDM10, FZD6, ANKFY1, FAM110C, LTA4H, DENND10, KAT6A, LRPPRC, EIF4G3, FAM185A, SLC16A2, KDM4A,
UBXN11, CXADR, ZNF337, NIPSNAP3B, FBXO30, MANEAL, CELSR2, RNF103-CHMP3, PCGF1, HLCS, METTL2A, CCSAP, USP3, UBE2Z, LMNB1, TAF5L, LAMTOR5, HDGF, RASL11B, ZNF638, NYAP1, PPP1R35, SOX13, PPFIA3, TUBA4B,
NEGR1, LIF, PBLD, LAPTM4B, ATF7IP, SNORD65, LOC284648, RUNDC1, BMPR2, UNC13A, ACY3, MAPK6, LOC100499177, C2CD2L, ARHGAP20, IVD, AP1S3, KLHDC1, WASHC2EP, DNAH14, DENND10P1, SRSF8, LOC643770, MIR3661, RUBCN,
ACVR2A, COQ2, LOC220906, HELB, REEP6, H2AC13, FAHD2B, OXSR1, NEMP2, AOX2P, NELFCD, CEP44, ICA1L, CACFD1, MED10, PDCD10, TFPT, SNX25, SLC35F2, NIPSNAP1, ZNF518A, SP1, GALNS, PMF1, OAS1,
TM9SF4, ECE1, DRC9, THAP8, LINC00240, PANK4, STK17A, FAHD1, MRPL28, MADD, RABL2A, HLA-L, C1RL, RAB35, GPR68, POLD4, HTR6, VASP, PROX1, HOATZ, H2BC18, FAIM, ZNF518B, LRRC34, LOC400027,
PPM1N, ZBTB3, SPSB1, TXLNB, AFDN-DT, WBP4, PLPP3, QKI, RPS6KA5, NTAQ1, MDH1B, ITPKB, DIAPH2, NME6, CLHC1, SYNGR1, AMDHD1, RANBP2, FAM219A, SNORA13, UQCC2, PI16, GNGT2, ERICH5, TMEM258,
CEP63, TVP23B, DLD, CTBP1-DT, FXN, SLC4A8, GRB10, IMPDH1, LOC344967, ZNF382, PIGU, ATP6V1B2, ANKRD24, VWA1, SNORD26, ENOX1, TRAT1, TPRN, DYNC1I1, STAG3L4, LOC100506810, NUDCD2, AKAP8, ANKRD11, PFDN4,
RFC4, TSHR, ZSWIM4, RPP40, FAM53C, MTUS1, SNORD74, TCP11L1, PPM1L, YWHAH-AS1, MIR3124, S1PR3, POLR1G, ARL6, HEXIM2, GUF1, FBXO25, NAGK, SAMD15, FLJ30679, SPMIP4, WDR83, H2AC4, PUF60, MIR3678,
ADAT3, CD83, CLDN1, HMGN4, FNDC11, RAB21, ARHGAP5-AS1, ERN1, LOC100505681, CUL2, UBE2E1, DCHS2, LOC100499467, ACOX1, EML5, TRIB1, NIBAN1, RAI1, RPS9, CDH2, EDF1, RASAL1, SETMAR, LSM11, MRC2,
ZNF641, C5orf24, KIF6, ERCC6L2-AS1, RTN4RL2, DGCR8, GSE1, KCTD20, CACNA2D2, CCDC121, LMBRD1, ATP6AP2, LOC79015, RASA2, SLF2, LOC80054, DOP1A, AP5B1, APPBP2, SERF2-C15ORF63, MERTK, GPR39, SUZ12, SNORD104, TGFBR2,
TUFT1, AAMDC, LOC100505666, NCS1, NUB1, PEX11B, C17orf75, CAND2, SCAMP4, TYW1B, TAF6, NFE2L2, MRPL13, SMARCA2, CILK1, CNNM3, PIK3CD, MBD3, UBE3C, GTPBP3, ARHGAP12, MUTYH, MATCAP2, RCOR2, ZNF493,
LOC400657, CYP39A1, TMEM253, ZNF286B, HEYL, TMEM86A, PSMB2, FASTKD5, SHOC2, OASL, TNRC6B, ZNF771, ZNF446, MOB4, KANK1, ERMAP, WDR70, ADGRF3, GMIP, DDHD2, SNTB1, ZNF777, NUCB2, TRIM2, ADCK1,
SNRPC, TMEM63A, MAP4, NOCT, NNT, PUS10, NONO, PHLDA1, BYSL, DSG2, FHIP1A, VAV2, INAFM1, NECTIN3, HOXB5, BPTF, LOC440356, ST3GAL1, PELP1, FBXL15, TMEM17, PC, BCL2L1, S100A10, ZNF878,
MBD6, MAP3K8, ZNF256, LOC150776, PIK3R6, ZNF14, PIGB, ELL2, ZNF574, GRIN2C, ZNRF2P2, FGFR1, TEX19, SPATA17, LOC100128640, CHD3, CCDC22, SMO, KLF7, HR, COL4A3, BMPR1A, BBS5, CCDC90B, DNAAF4-CCPG1,
MARCHF8, HS3ST3B1, LOC100506033, SOX5, DNPH1, TEFM, LOC100128977, INKA2, TUBG2, CA13, FUT2BP, SULT1B1, MGAT2, LOC388588, MRPS28, PXK, SCCPDH, HECW2, PEX14, NPHP1, KDM8, MEF2B, PMS2P5, LENG8, IFT70B,
TMEM132E-DT, CFAP184, CBLL1, TMEM53, TBCD, MC1R, NDUFA11, LRCH3, PRKAR1B, KCNK1, TPGS1, ASH1L, MYH7B, ARMH4, IER2, PNRC2, ISY1-RAB43, ANKHD1-EIF4EBP3, ARHGEF26, EPHB1, PAXBP1-AS1, STAG1, SETD1A, DGAT1, DHDH,
PCNX2, LOC100128788, LUC7L2, HCFC1R1, LINC00426, SNX3, SPOCD1, OSBPL9, RPL19, POC1B, CD84, H3C13, ADGRA2, CARD8-AS1, SLC35E4, LOC100133315, EIF2B5, GATD1, HIPK3, PHLDA3, LOC100505854, FIZ1, TUBGCP2, RHOB, FEN1,
BRPF3, PDE6D, EIF5A2, ZIC2, LOC286190, TSC22D3, BCL11B, CRLS1, IL15RA, ZSWIM8, FEM1B, ENOSF1, MIR9-2, PIP4K2B, TEN1, COQ6, SLC9A5, RPL13, DNAJA2, LOC93622, ZNF827, DSTN, MIR564, ALOX15P1, TMEM138,
POC1A, EGLN2, ELP3, F11R, LOC100630918, NAPEPLD, TET1, MIR638, FRMD5, KATNBL1, ASXL1, ZNF488, GCLM, SNORD43, SRGAP1, CDK10, MIR2277, USP46, HOXB4, ANKRD18A, FLII, UBLCP1, SNORD48, LEMD2, LACTB,
LARP6, RAB40C, FLT3LG, SCG2, CHMP4A, CLPTM1, SIX1, HOXA13, PUS7, RPS2, RHOV, LINC00574, SWSAP1, GPATCH1, DNAJC4, CEACAM21, JAK2, ZNF792, GAB1, MVD, NAGPA, UBN1, FGFR4, KIAA1586, OGFR,
MAEA, HOXC10, NDUFAF3, FANCE, TPRA1, CRCP, SMURF2, POLR1B, OCRL, GBE1, MAPKAPK5-AS1, CYB5D2, SYCP2, SIK3, SH3GLB1, PPP1R3E, SPEF2, RNF40, MN1, CHCHD10, SLC71A3P, SNORD55, PPP2R5A, PLOD3, RABL3,
MRPS12, MIR3655, UBE2S, RPL23AP82, H4C9, SLC25A27, LAP3, STYK1, CYTH1, TVP23C, APLN, ADCY9, HTT-AS, LRRC42, LOC100128338, KCTD8, ST20-MTHFS, FDXACB1, MORN5, LYSMD2, LOC387647, KIF13B, RNU6ATAC, LOC100130987, TSPYL1,
TMEM151B, SH3BGRL3, RIBC1, FBXO8, LOC643650, TBC1D32, SRGAP3, MCRIP2, CFAP68, CA11, NDUFA2, ZFHX2, AMDHD2, C3orf38, SMOX, STON1-GTF2A1L, VMA22, ENO1, PPP1R13L, PLEKHG2, PROS1, SNORA14B, CEP57L1, MPPE1, ELP6,
TPTEP1, DERA, UBXN8, SLC33A2, MCEMP1, ZFAND3, TMEM64, CDC20B, TXNL4B, RAVER2, MIR3613, DELE1, SNORD12C, STON1, FOXB1, CBX3, ZC3H18, PFDN5, PTPN21, CCNI2, SLC35E2B, MTX1, SLC19A1, CBX3P2, SNTB2,
RIIAD1, TMEM267, SNORD42B, ZMYND10, STAC2, REV1, MRRF, CYBRD1, MIR3960, SNORA78, ZNF175, NIPSNAP3A, TIMM17B, QDPR, DPEP2, RPS19, GGH, DIS3L, FAM222A, PEX13, ANG, SLC9A8, GAREM1, RPL32P3, CHRNB2,
RBMS1, MAP3K15, SHTN1, CENPS, HMG20A, RNU4ATAC, ZXDA, TRIM7, NUDT9, CASS4, FMNL2, PGBD2, SNORD49B, LOC284385, SOCS3, MRPL45P2, ERAP1, KIF3A, DCLK2, PTCRA, LOC100287944, KPNA3, PCNT, UBE2I, MINPP1,
ATOSB, WIPF1, SLC29A1, CCDC117, MKRN2, ZNF264, LOC100130950, PCOLCE2, GARIN5A, PTPN12, ALG9, LOC728723, CLPB, SPEN-AS1, WHAMM, LNPEP, USP34, PSMA4, TWIST1, MEGF9, REV3L, C1orf35, NPC1, EML3, INO80C,
MIR4488, MAPT, LOC100289509, SCP2, SENP7, OTUD5, MLLT6, RPS10, TOMM5, CHRNA5, ARID5B, GPR161, NRM, CNIH4, CDYL2, SEC24B, IQGAP2, MIR17HG, EBF2, P3H4, ZNF775, CDK2AP1, C17orf100, SRRT, OCEL1,
MB21D2, DUT, LINC02875, LOC100133091, RPL23AP7, PNPLA3, TCF7L2, CHSY3, HSD17B11, SLC71A2, CRYBG1, TLCD5, SNORA50C, DUSP2, AHSA1, KIAA0040, SH3GL2, SLC4A1AP, MTHFD2L, BRPF1, BTN2A2, EID2, SARM1, E2F5, TP53I11,
BIVM, ANXA5, LRRC8C-DT, NDN, CDHR1, CIBAR1-DT, ADORA2A, ING5, TPP2, PRORP, VRK2, IRX5, THOC3, RXYLT1, MMP28, KPTN, LOC645513, ARHGAP21, ALDH4A1, MIR330, LOC648809, PIP5K1B, EIF3F, BICRA, EPC2,
KIF5A, UBE3B, ZBTB16, TMEM109, TM9SF2, DOCK11, PJVK, KLC2, THAP1, HSD17B7P2, SMARCA5, SSH2, KCNAB2, SPHK2, SIMC1, NUDT8, ARHGAP40, MASTL, CLN5, NOVA1, RNF19B, BAG3, KCNIP3, ZNF395, TXLNA,
NOTCH2NLA, ARMC7, MYRIP, AP3S2, USP5, RBMS2, MARVELD1, CHSY1, HSD17B7, THAP7-AS1, MAP1LC3B2, IK, LOC100286793, MIRLET7I, EXOC2, CENPM, NPHP3-AS1, ZNF559, MAT2A, ZNF846, PROSER2, GADD45GIP1, BID, TOB1, UBE2V2,
HENMT1, PGAM1, SYN1, MTX2, YPEL2, PRC1, SELENOH, FASTKD2, LOC100131434, NCOA2, PCBD1, RNF125, NBEA, PCDH18, DAB2, SLC1A1, SCAF8, ZNF2, PRSS27, KLK13, AIMP2, EZR, ZMYND11, TMEM140, ELAPOR1,
THAP4, TNFRSF21, MIR4733, KHDRBS1, FAM168B, ZFX, AIG1, PCDHB14, DLG4, CCDC149, PARP9, FLT3, MPHOSPH10, PCDHGB6, SMAD2, CTDNEP1, SNORA48, AMOTL2, HSPA6, UBAC2, SLC39A8, ZNF365, THAP7, ZNF283, PPP1R3D,
PTGER3, BCOR, DAP3, PPT1, PLAA, TBX1, DERL1, H2BC26, TGIF2-RAB5IF, NUDT14, PCOTH, CUL4A, CAPS2, ZNF225, OPRL1, CDK13, CUL3, HBP1, CCR7, PACSIN2, NFKB1, FOSL1, PIANP, TNS2, ARHGAP31,
PGGHG, SSR4, LBH, BTBD1, TYW5, GAS2, TLR3, ZNF428, KLF16, APBB1, ENO1-AS1, ZNF260, ZXDB, SCYL3, HECTD4, CMPK2, JOSD1, RBKS, EPHA4, ITSN1, NPHP3, CCNT1, CKS2, SLC12A2, TBX6,
NSMCE3, EIF1, TM2D1, EIF4E1B, PMF1-BGLAP, MICAL1, LOC728084, UBE2J1, DUSP4, LCOR, CBS, MIA3, IRF7, CASKIN1, SNORA7A, PMS1, PLSCR3, UBE2H, SLC8A3, FAM201A, AUTS2, GK5, DENND2B, APP, SLC6A4,
SHOX2, HIGD2B, LOC440600, DRAM1, FMO4, RIC8B, ZNF107, CNOT2, AADAT, LANCL2, RPS8, RASGRP2, PLEKHA2, MARCHF6, ATP10D, GPRC5B, LOC100506428, ADRB1, TIMM13, DOCK3, TOE1, ICE1, RANBP1, UPF2, PLXNC1,
CTNNA1, SEPTIN7P9, PRPF3, PCDHB9, RASA1, CRYZ, NFATC4, TNIK, IGF2BP2, RAB27B, LOC100506757, ERGIC1, LHPP, MTMR2, RDH10, LENG1, TMEM11, PAWR, LOC389765, SYN2, KCTD9, PILRB, TXNDC17, ELF4, TIMM50,
KAT2B, ALS2, MAP3K14, NIPA1, CDK11B, HOTTIP, SIX3, RABIF, ZNF431, LOC439994, LUC7L, IL2RA, MIR762, GPC4, STK25, CDK11A, MKS1, PARP14, UQCC1, H2BC7, DYNC2I2, DSE, GSTP1, SEC23B, USP27X,
KCTD16, NPRL2, TMEM185B, ZNF217, HSBP1, CDK2AP2, SV2B, GLUL, CLN3, UFC1, FHIT, ZNF639, CFAP77, SLC2A4, CDIP1, PCGF6, PNKP, DNAJC28, PAICS, JARID2, ZNF843, ZMYM6, RPL15, UQCRH, CTDSP2,
MIR3665, ZDHHC14, STIP1, NCR3LG1, ASPNAT, TNFRSF14, BMP8A, G3BP1, SNORA24, AGFG1, PEF1, UBN2, ZBTB20, KIF9-AS1, JMY, MLXIP, CHPT1, WNT3, ARHGAP10, RALY, STRIP2, HNRNPUL2-BSCL2, BST1, CXXC4, GALNT6,
LOC728743, SUZ12P1, SF3B4, TBCE, NHSL2, SGPP1, SNAI1, EFNA1, USP44, COPS8, NAGLU, TTC32, FOSB, GUCY1A1, TIRAP, UGCG, HEXB, PPP2R3C, MRM2, VPS9D1, IGF1R, POU2F2, CTDP1, SLC25A45, CORO1A,
NKD2, ZNF579, RWDD2B, GEMIN6, MIR4787, HEXD, ITGAV, HPGD, SLC71A1, NOPCHAP1, RNF146, TRIM28, HERPUD1, HMGA2, PPIL6, RAB3IP, MEMO1, ZNF485, PLPPR1, ZNF467, MBLAC1, CEP97, KCTD12, TRMU, NFU1,
ZNF347, ZFYVE9, DNAAF19, ZDHHC15, SEPTIN7P2, NUDT5, JADE2, MPZL3, PDIK1L, BRWD1, CACNB4, MEAK7, TLK2, SIGLEC6, P2RX5-TAX1BP3, SYNE2, SS18L1, GADD45B, ALCAM, SPHK1, CNOT9, VDAC1, HTT, AVL9, LAT,
ARFGEF1, KAT6B, TRAPPC4, ACTL6A, ONECUT1, STAMBPL1, HIVEP3, DGKD, NPHP4, SPRED1, LOC100130451, NUP153, P2RX4, TLE5, EWSR1, CDON, SRP54, FTL, CERT1, ZNF319, ENDOG, FOXP1, TMEM201, CYFIP1, CSAD,
HOXD13, C19orf48P, RBX1, DNAAF2, MFGE8, PPM1B, JADE1, CEP41, SNORA9, BCR, HIPK1, GTF3C2, UBE2A, CNIH3, COIL, CHCHD6, GNG5, ZMYND12, APAF1, BEND3, CEP250, PDE4A, HTR7, RASSF5, ZNF646,
TRPC1, GABPB1, NR2F6, DCPS, AASS, FAAP24, ESPL1, RSPH3, MYO1D, CORO7, CDC123, JRK, EXOSC8, POGLUT2, PPARD, PEAK1, LOC646762, MRFAP1, SIAH1, IGF2BP3, BAMBI, ADIPOR1, ZDBF2, LRBA, CENPBD1P,
CDH17, SMAD3, CASZ1, GTF2A1, KIRREL2, FANK1, DBIL5P, RPP14, EXD2, CYB5D1, NUP160, ZBTB37, LIN9, TRIM41, RNF38, PSCA, LOC100289495, PIP5K1A, SPTSSA, CAPN1, GPR137, HOXB7, PDK2, MCM3AP-AS1, SOCS5,
ETS2, SNORD54, MIR4754, TIMM8A, SLC39A9, SLIRP-OT1, ATAD3B, PLEKHB2, ZNF773, RILPL1, RAC1, ALDOC, STKLD1, ZNF134, LEMD3, LOC100129845, FZD5, LPP, LOC642846, LOC100134368, PIEZO1, DNAJC13, CCDC126, CNKSR3, MFSD1,
IMMT, LOC338799, EXTL2, LOC150381, PPIL1, CEP120, NBPF1, MYCBP2, CEPT1, FAM91A1, EIF1AX, CAST, GLT8D1, LOC100130275, RMND5A, TBC1D19, CCDC85B, LOC728392, DRC8, BCL10, HNRNPAB, IRAG2, MIR9-3, GALNT2, SMAD4,
LOC100506343, CEP68, ARHGEF26-AS1, TPD52, MIGA2, MCM7, DHRS4L1, MAST2, CPOX, YIPF6, CLN6, ZNF570, MIR423, TOPORS, BBS9, YBEY, FBXL19, LONRF1, CHORDC1, DMAC2L, LINC01465, NAA38, SYNM, APOBEC3C, MYH9,
ART5, CYB561D2, TMEM14C, TERF1, CTDSPL2, POP5, PTPRJ, LRIG3, TMEM18, OAZ3, AMOT, HIP1R, MAGI3, VDAC2, MDFI, POLG, HNRNPUL2, KLHL35, RAET1K, TSGA10, MIXL1, ANKRD18DP, RGMB, ZNF581, NEK8,
COL4A4, PDE7A, GNG2, LOC100506874, MAPK1, LCMT2, MYB, ELL3, NR2F1-AS1, RHOC, GPER1, RALB, MIR92B, RPSA, MIR1292, MICOS13, IFT70A, NEURL2, COQ10A, UMODL1, C1orf220, UBR2, MAP1S, SPIN1, LOC340544,
SNORD61, TLE6, EIF4G1, GPN3, BCAP29, HOMER1, ELP1, STX3, LOC387723, TRIM5, KBTBD3, SNORD75, DLGAP1-AS1, ACBD6, ZNHIT1, FBXL3, MBNL1-AS1, ARRDC2, SUCLG1, MAP3K5, IFITM2, MYD88, PSMB5, PPP2CB, PIGS,
CENPS-CORT, GPR162, ADAM9, FNBP1L, MIR4784, VAT1, ZBTB10, NICN1, FAM117B, NATD1, SLC2A13, PHPT1, CISD2, GALNT4, NRDE2, ARL6IP4, CXXC1, THAP6, PPFIBP2, KLC4, FIRRM, WASH2P, CLUHP3, CDK5R1, ZMYM2,
HAR1B, FERMT2, MAN2A1, OTUD1, SH3KBP1, MRPL4, MIS12, PASK, ARFIP1, ZNF688, SMARCAL1, ODAD4, MIR760, LRP10, ADGRA3, PTBP2, CPEB1, TARBP1, LGALS8-AS1, ZKSCAN5, MIR1539, CTPS1, TMED10, FBXO45, CRY1,
MSANTD2, NKG7, ORAI1, TPT1, ZNF322, C11orf91, RNF212, ZNF763, LINC01138, PCYOX1, ZNF787, KLF13, MTMR9, ZNF491, ZNF276, CTSF, ZNRF2P1, TMEM115, ARID2, EMX1, CHGB, DORIP1, KANK3, BBS4, SPAG6,
ZCWPW1, SVIL, HIBCH, POLE2, APH1A, LOC100131193, OSCP1, TTC9, UBE2B, LYRM4, KCTD21, BOD1L1, HBEGF, KIAA1958, SUFU, PITPNC1, PELO, ZNF587, FBXO11, SERHL, ICAM1, SLC2A8, ZNF740, TCAF1, IWS1,
SNHG4, CCDC138, SMTN, DBF4, ABCA3, PALS2, PIK3CG, JDP2, ANKRD27, SH2B1, IGSF3, FIBCD1, RGS17, UNC45A, LHX4, TEN1-CDK3, RPS26, IRX3, JTB, POLE, EXPH5, ZNF318, MROH8, ING2, ROM1,
CDC25A, MIR3184, PRCC, CRNDE, STX10, PAXIP1, TMEM234, CPS1, ACTRT3, ZNF335, PRPSAP1, NLRP3, PPP4R3A, SQSTM1, RAB3D, ZNF473, TAF3, TAF4, WBP1, NFE2L3, ACIN1, APOLD1, IFI44, IKZF3, SP3,
KLF2, ZKSCAN8, DIRC3, WDR93, GTF3C4, ORC4, PLEKHM1P1, CST7, LIX1L, CASP9, ATG12, SLC25A4, TMEFF1, PSMD13, ARMC5, LOC202181, SCYL2, ANKHD1, OTUD7B, MATR3, ROGDI, VAMP3, FANCL, GATAD1, PTMA,
CEP95, SNAP23, CLPX, WASHC2A, LAIR2, PAX9, LOC100507462, PRMT2IP, CCDC61, CYTH4, CENPO, MAF, MACROD1, AHCYL2, ARHGEF12, ADNP2, MAP3K3, NUDT16L1, CNTNAP2, MAPK8IP1, LOC440700, ZNF414, CNTFR, SERPINB8, SLC6A6,
LOC100289561, NDC1, NTN4, TXNRD3, ZHX2, AP1G1, ADAMTS17, LOC100507588, RBM27, RYBP, LOC643339, BMS1, EPM2A, APOBEC3F, IDH2, ULK1, NPHP3-ACAD11, MGC2752, RUBCNL, DDX1, SMYD2, CCDC28B, LRRC36, ZNF57, B3GALNT2,
ZBTB44, PAIP1, FABP5P3, BACE2, TOGARAM1, HOXB9, CERS5, ZNF391, SPATS2, TTLL11, EFEMP1, ARNT, CUL1, LOC100129387, CNNM2, KRTAP16-1, MXD4, SLC2A1, ZNF629, CAMK2D, DOLPP1, MOGS, PIERCE1, TMEM165, RABEP2,
FSD1L, LDB1, AP1AR, VPS36, MIR4469, MIR191, ALKBH7, RPS15A, TRPC3, POU2AF1, LOC257358, AKR1B1, SLAIN1, PPP1R12A, IQGAP1, TAPBPL, LOC284080, APOC1, ATP1B1, MIR3680-1, F2RL2, KIF9, ZFPL1, ATOH1, FYTTD1,
TRAF5, H2AC20, DNAJC7, TFPI, SUPT7L, KCNK6, SRRM2, ANGPTL4, IL17D, SMYD5, MIR2682, HSP90AB1, EML1, LOC100505483, MPP2, SRGN, LOC100505678, RPRD2, MARCHF9, SNORD68, DNAJB12, SNORD60, DEGS2, ARL6IP6, ULBP1,
PTGR3, C22orf39, ZNF672, KATNAL2, RAB43, CCDC142, ONECUT2, SCARNA13, POC1B-GALNT4, GNG8, KNL1, WDR26, CERCAM, GPSM1, MGAT4B, DNAJC16, PRDM10-DT, HSPA9, NUP62, MAIP1, APOBEC3D, PLCB1, MLF2, NEK6, HIGD2A,
STK39, CIMIP5, YWHAQ, CPPED1, SGF29, TNFAIP3, MTBP, CLSPN, FANCA, TMEM42, INO80D, ZNF133, PLCL1, CNOT7, MLEC, LOC100506190, CGGBP1, CRIP2, FKBP1B, PLLP, TYW1, TNFRSF8, SYNGAP1, EFNA4, CREBRF,
C4orf36, HAVCR2, GDPD5, RNASE4, IAH1, PPP3R1, NMB, CYP46A1, ISY1, ZNF101, ABCB10, YTHDF2, LAPTM4A, ZNF197, ADM, PAFAH1B2, LOC100507589, KIF1B, TMEM62, ACVR2B, ZNF200, SAV1, CDK8, EPAS1, BAZ1B,
HEXIM1, CRTC3, POLR2J, TENT4A, MIR4710, IRF1, PTPMT1, STX8, CCDC186, SNORD45C, TVP23C-CDRT4, CNN2, SUGT1P1, RPS27L, RAB15, MIR648, RPS10-NUDT3, RASSF4, FMNL1, ZNF782, ENY2, LOC100133612, APBB1IP, ARHGAP29, NOP53,
SOX12, MIR4323, PARD6B, SLC12A5, SKIDA1, EIF3L, ARHGAP11B, RO60, TRMT10A, ST7-OT4, PCBD2, CERS2, SNX32, ANKRD44, PDAP1, MKRN3, NCAPD2, CCDC146, CRISPLD2, KIFC2, LOC100630923, SLC38A1, ACAA2, STXBP5, MZT2B,
VWA2, PTENP1, MRPL11, N4BP2L1, TMEM91, TEP1, TMEM164, ZNF658, SPCS1, SNRPG, DHX57, DEF8, A1BG, SPSB4, LOC100128292, TRAF3IP2-AS1, HUNK, VIM, ZNF784, MIDEAS, P2RX5, HACD2, CIDECP1, ARMH1, OIP5-AS1,
RFX8, ZNF354B, ARHGAP42, NHLRC2, MKRN1, STUB1, YJU2, CRY2, ZBBX, ADGRE5, PRPF31, GABRB3, ZNF815P, CCDC77, DLG1, PHF8, BPHL, ZNF575, RASSF2, RPRD1A, NUCB1, COL6A4P1, RUSC1-AS1, HFM1, LRFN2,
TOR1AIP1, NOS1AP, OXCT1, SH3BGRL, POLR2A, UNK, RANBP9, FBH1, BSG, PCDHGA10, KBTBD11, ASRGL1, MLST8, DTX1, BMP1, UBAP2, YAP1, PPP1R37, RAB18, NUP42, PTPA, B2M, CITED4, ZNF583, TTC31,
RPUSD2, GABPB2, PYGO2, CD274, CFAP65, KCNH4, KIRREL1, MIR4505, PTBP1, VAMP4, IGLL1, NOL4L, OTULIN, S100Z, JAZF1-AS1, CRAMP1, TRIB3, TCEA1, MAP2K7, MEX3A, H6PD, GPR176, MDGA1, SFSWAP, TLCD3A,
DIPK1A, ZNF282, SAMD12, LOC100288432, COPG2, FAM131A, LRRCC1, PQBP1, PTPRD, ING1, MAP3K1, SPATA32, TASOR, CENPT, DHX9, GLYCTK, ZNF440, DACH1, MRPL48, LINC00526, SNRPA

Set: H3K4me3 Jurkat hg19
